hindgut boundary cell
Drosophila melanogaster, Alliance of Genome Resources curated wild-type expression

A larval hindgut epithelial cell type that forms a one cell wide border separating the dorsal and ventral regions of the larval ileum and separating the larval ileum from the regions anterior and posterior.

Identifier: FBbt:00047162
Synonyms: hindgut border cell
Parent terms: is a larval hindgut epithelial cell; part of embryonic/larval hindgut epithelium

Genes expressed here (3):
- crb (crumbs): (embryonic stage 13, immunohistochemistry) PMID:23041176
- N (Notch): (embryonic stage 16, immunohistochemistry) PMID:22334475
- sli (slit): (embryonic stage 16, immuno EM) PMID:22334475; (embryonic stage 16, immunohistochemistry) PMID:22334475
